Gene list: dosage compensation complex
Species: Homo sapiens
Database: Harmonizome dataset COMPARTMENTS Text-mining Protein Localization Evidence Scores
Description: A protein or protein-RNA complex that localizes to one or more of the sex chromosome(s), where it acts to normalize transcription between different sexes. (Gene Ontology, GO_0046536)
Set type: cellular component
Association: protein-cellular component associations from automated text-mining of biomedical literature
Measurement: association by text-mining

Genes (44):
MSL2, MSL3, CSDE1, DPY30, KAT6A, DDX19B, NARS1, MORF4, H4C9, H4C12, H4C8, H4C4, H4C5, H4C1, H4C2, H4C15, H4C11, H4C14, H4C3, H4C6, H4C16, H4C13, ASH2L, TLK2, NUPR1,
MEIS1, OGA, DCC, HOXD9, HOXA9, HNMT, NUP153, SGK1, MMP10, MNX1, OGT, H2BC26, H2BC9, H2BC5, H2BC18, H2BC4, H2BC7, RICTOR, H2BC1
